Organism: Sus scrofa
Source: Gene Ontology annotations
Aspect: molecular function
Evidence codes: IBA biological aspect of ancestor; IEA electronic annotation

Genes annotated directly (2):
- ADGRV1 (adhesion G protein-coupled receptor V1): enables, IBA
- RGS2 (regulator of G protein signaling 2): enables, IEA

GO term: adenylate cyclase inhibitor activity
Binds to and decreases the activity of adenylate cyclase.
Identifier: GO:0010855
Parent terms: is a cyclase inhibitor activity; is a adenylate cyclase regulator activity
